GO Biological Process Annotations
Organism: Homo sapiens
Source: Harmonizome
curated annotations of genes with biological processes

protein localization to chromosome, telomeric region: ACD, TERF2, TERF2IP, TINF2, TNKS, TNKS2
  Any process in which a protein is transported to, or maintained at, the telomeric region of a chromosome. (Gene Ontology, GO_0070198)
regulation of heart rate by hormone: KCNH2, YWHAE
  The process in which the hormones modulates the rate of heart muscle contraction. A hormone is one of a group of substances formed in very small amounts in one specialized organ or group of cells and carried (sometimes in the bloodstream) to another organ or group of cells, in the same organism, upon which they have a specific regulatory action. (Gene Ontology, GO_0003064)
fibroblast growth factor receptor signaling pathway involved in negative regulation of apoptotic process in bone marrow: FGFR2
  The series of molecular signals generated as a consequence of a fibroblast growth factor receptor binding to one of its physiological ligands, which stops, prevents, or reduces the frequency, rate or extent of the occurrence or rate of cell death by apoptotic process in the bone marrow. (Gene Ontology, GO_0035602)
regulation of zinc ion transmembrane transport: PIK3C2A, SLC30A1
  Any process that modulates the frequency, rate or extent of the directed movement of zinc ions (Zn2+) from one side of a membrane to the other. (Gene Ontology, GO_0071580)
cellular response to corticotropin-releasing hormone stimulus: CRHR1, CRHR2
  Any process that results in a change in state or activity of a cell (in terms of movement, secretion, enzyme production, gene expression, etc.) as a result of a corticotropin-releasing hormone stimulus. Corticotropin-releasing hormone is a peptide hormone involved in the stress response. (Gene Ontology, GO_0071376)
negative regulation of dendritic cell apoptotic process: AXL, GAS6, LILRB1
  Any process that stops, prevents or reduces the frequency, rate or extent of dendritic cell apoptotic process. (Gene Ontology, GO_2000669)
negative regulation of smoothened signaling pathway involved in dorsal/ventral neural tube patterning: GPR161, PRKACA, PRKACB, SUFU, IFT54, TULP3
  Any process that stops, prevents or reduces the frequency, rate or extent of smoothened signaling pathway involved in dorsal/ventral neural tube patterning. (Gene Ontology, GO_1901621)
immune response-inhibiting cell surface receptor signaling pathway: HLA-G, KIR2DL1, LILRB1, LYN
  A series of molecular signals initiated by the binding of an extracellular ligand to a receptor on the surface of the target cell capable of inhibiting an immune response. (Gene Ontology, GO_0002767)
positive regulation of antibacterial peptide production: NOD2
  Any process that activates or increases the frequency, rate, or extent of antibacterial peptide production. (Gene Ontology, GO_0002803)
positive regulation of nucleobase-containing compound transport: ADORA1, KHDRBS1, NCBP2
  Any process that activates or increases the frequency, rate or extent of the directed movement of nucleobases, nucleosides, nucleotides and nucleic acids, into, out of or within a cell, or between cells, by means of some agent such as a transporter or pore. (Gene Ontology, GO_0032241)
mesenchymal cell proliferation involved in lung development: CTNNB1, FGFR2, SHH
  The multiplication or reproduction of cells, resulting in the expansion of a mesenchymal cell population that contributes to the progression of the lung over time. A mesenchymal cell is a cell that normally gives rise to other cells that are organized as three-dimensional masses, rather than sheets. (Gene Ontology, GO_0060916)
regulation of adenosine receptor signaling pathway: ACP3, ADA, CNTN2
  Any process that modulates the frequency, rate or extent of the adenosine receptor signaling pathway. The adenosine receptor pathway is the series of molecular signals generated as a consequence of an adenosine receptor binding to one of its physiological ligands. (Gene Ontology, GO_0060167)
negative regulation of serine-type peptidase activity: CR1, SERPINA1, SPINK1, SPINK5
  Any process that stops, prevents or reduces the frequency, rate or extent of serine-type peptidase activity. (Gene Ontology, GO_1902572)
pyruvate family amino acid metabolic process: AGXT, AGXT2, DAO, GPT, GPT2
  The chemical reactions and pathways involving any amino acid that requires pyruvate for its synthesis, e.g. alanine. (Gene Ontology, GO_0009078)
regulation of actin cytoskeleton organization by cell-cell adhesion: JAM3
  Any cell-cell adhesion process that modulates the formation, arrangement of constituent parts, or disassembly of cytoskeletal structures comprising actin filaments and their associated proteins. (Gene Ontology, GO_0090138)
positive regulation of acrosomal vesicle exocytosis: ZP3
  Any process that activates or increases the frequency, rate or extent of acrosomal vesicle exocytosis. (Gene Ontology, GO_2000368)
regulation of acute inflammatory response to non-antigenic stimulus: ADCYAP1, FFAR2, FFAR3
  Any process that modulates the frequency, rate, or extent of an acute inflammatory response to a non-antigenic stimulus. (Gene Ontology, GO_0002877)
regulation of transcription involved in g2/m transition of mitotic cell cycle: BACH1
  Any process that regulates transcription such that the target genes are transcribed as part of the G2/M transition of the mitotic cell cycle. (Gene Ontology, GO_0000117)
negative regulation of d-amino-acid oxidase activity: DAOA
  Any process that stops, prevents or reduces the frequency, rate or extent of D-amino-acid oxidase activity. (Gene Ontology, GO_1900758)
regulation of protein kinase d signaling: VEGFA
  Any process that modulates the frequency, rate or extent of protein kinase D signaling. (Gene Ontology, GO_1903570)
positive regulation of platelet-derived growth factor production: PTGS2, SERPINB7
  Any process that increases the rate, frequency, or extent of the appearance of any platelet-derived growth factor due to biosynthesis or secretion following a cellular stimulus, resulting in an increase in its intracellular or extracellular levels. (Gene Ontology, GO_0090362)
negative regulation of rna polymerase ii regulatory region sequence-specific dna binding: DDIT3, HAND1
  Any process that stops, prevents or reduces the frequency, rate or extent of RNA polymerase II regulatory region sequence-specific DNA binding. (Gene Ontology, GO_1903026)
response to defense-related reactive oxygen species production by other organism involved in symbiotic interaction: TUSC2
  Any process that results in a change in state or activity of a cell or an organism (in terms of movement, secretion, enzyme production, gene expression, etc.) as a result of reactive oxygen species produced as a defense response by a second organism, where the two organisms are in a symbiotic interaction. (Gene Ontology, GO_0052550)
negative regulation of natural killer cell mediated cytotoxicity: ARRB2, HLA-E, LILRB1, MICA, SERPINB4, SERPINB9
  Any process that stops, prevents, or reduces the rate of natural killer mediated cytotoxicity. (Gene Ontology, GO_0045953)
regulation of interleukin-10 secretion: CD274, LILRB1, PRKCZ, PYCARD, TNFRSF21, TNFRSF9
  Any process that modulates the frequency, rate or extent of interleukin-10 secretion. (Gene Ontology, GO_2001179)
regulation of wnt signaling pathway involved in dorsal/ventral axis specification: LRP6, SFRP1, SOST
  Any process that modulates the frequency, rate or extent of Wnt signaling pathway involved in dorsal/ventral axis specification. (Gene Ontology, GO_2000053)
positive regulation of mesenchymal cell apoptotic process: HOXA13, MSX1, MSX2
  Any process that activates or increases the frequency, rate or extent of mesenchymal cell apoptotic process. (Gene Ontology, GO_2001055)
tangential migration from the subventricular zone to the olfactory bulb: ARX, LRRK2, OGDH, RAC1, SRF
  The migration of cells in the telencephalon from the subventricular zone to the olfactory bulb in which cells move orthogonally to the direction of radial migration and do not use radial glial cell processes as substrates for migration. (Gene Ontology, GO_0022028)
negative regulation of cyclic nucleotide catabolic process: EGLN1, MAPK7
  Any process that stops, prevents, or reduces the frequency, rate or extent of chemical reactions and pathways resulting in the breakdown of cyclic nucleotides. (Gene Ontology, GO_0030806)
negative regulation of er-associated ubiquitin-dependent protein catabolic process: SVIP, USP14
  Any process that stops, prevents or reduces the frequency, rate or extent of ER-associated ubiquitin-dependent protein catabolic process. (Gene Ontology, GO_1903070)
